Gene list: cell differentiation variant WBPhenotype:0000354
Species: Caenorhabditis elegans
Database: WormEnrichr library Phenotypes WormBase 2018
Set type: genes associated with a phenotype

Genes (59):
aars-1 alg-1 ast-1 atg-7 B0250.3 B0250.7 B0336.7 C08C3.7 C08F8.10 C43E11.9 C55B7.13 cars-1 cbp-1 cdc-6 che-1 dars-1 dhcr-7 egl-45 egl-5 glp-4 grp-1 gsk-3 hars-1 hbl-1 iars-1
iars-2 lars-1 let-418 let-60 lgg-3 lin-41 lin-5 lit-1 mars-1 med-1 med-2 mep-1 mus-81 nars-1 nhr-67 nucl-1 pabp-2 pal-1 pars-1 pop-1 prx-10 rgr-1 rgs-5 rpl-8 sars-2
sem-4 skn-1 spn-4 tars-1 unc-132 unc-86 vars-1 vrk-1 yars-2
